small GTPase-mediated signal transduction
Candida albicans SC5314, Gene Ontology annotations

An intracellular signaling cassette in which a small monomeric GTPase relays a signal.

Identifier: GO:0007264
Synonyms: small GTPase mediated signal transduction
Parent terms: is a intracellular signaling cassette
Child terms with annotated genes: Ras protein signal transduction (8); Rho protein signal transduction (6); septation initiation signaling (5); Ran protein signal transduction (1)
Aspect: biological process
Evidence codes: IBA biological aspect of ancestor; IDA direct assay; IEA electronic annotation; IGI genetic interaction; IMP mutant phenotype; ISS sequence or structural similarity

Genes annotated directly (6):
- BEM3 (Bem3p): acts upstream of or within, IDA PMID:17673907 | involved in, IBA
- BUD2 (Bud2p): acts upstream of or within, IMP PMID:16002653; ISS PMID:16002653
- RGA2 (Rga2p): acts upstream of or within, IDA PMID:17673907 | involved in, IBA
- RHO1 (Rho family GTPase): acts upstream of or within, ISS PMID:9401032
- RSR1 (Ras family GTPase): acts upstream of or within, IMP PMID:9308185; ISS PMID:9308185 | involved in, IBA
- YRB1 (Ran GTPase-binding protein): acts upstream of or within, IGI with SGD:S000002409 PMID:11447597

Genes annotated directly: acts upstream of or within, IEA (13):
- BEM2 (Bem2p)
- BUD5 (Ras family guanine nucleotide exchange factor)
- CAALFM_C307170CA (GTPase-activating protein)
- CAALFM_CR07470WA (guanine nucleotide exchange factor)
- CRL1 (Rho family GTPase)
- DCK1 (guanine nucleotide exchange factor DCK1)
- DCK2 (Dck2p)
- GDI1 (Gdi1p)
- GEM1
- LTE1 (mitotic regulator)
- RAC1 (Rho family GTPase)
- RHO2 (Rho family GTPase)
- RHO3 (Rho family GTPase)

Genes annotated directly: involved in, IBA (7):
- CAALFM_CR07190WA (uncharacterized protein)
- RHB1 (putative GTPase)
- TUS1 (Rho family guanine nucleotide exchange factor)
- TSC2 (Tsc2p)
- ROM2 (Rho family guanine nucleotide exchange factor)
- RGD1 (Rgd1p)
- RGD3 (Rgd3p)

Further genes annotated to more specific terms (17):
- CAALFM_C702780WA (Ran guanyl-nucleotide exchange factor)
- CDC15 (serine/threonine protein kinase)
- RDI1 (Rdi1p)
- CAALFM_C307110WA (uncharacterized protein)
- IRA2 (Ras GTPase activating protein)
- CYR1 (adenylate cyclase)
- CSC25 (Ras family guanine nucleotide exchange factor)
- RAS2 (Ras2p)
- CDC42 (Rho family GTPase)
- CAALFM_C101840CA (uncharacterized protein)
- TEM1 (Ras family GTPase)
- CAALFM_C202520WA (uncharacterized protein)
- CAALFM_C204740CA (uncharacterized protein)
- CAALFM_C601480WA (uncharacterized protein)
- DBF2 (serine/threonine-protein kinase)
- CAALFM_C114020WA (uncharacterized protein)
- RAS1 (Ras family GTPase)
